Myxoma-spotty pigmentation-endocrine overactivity
Homo sapiens, Enrichr library Rare Diseases AutoRIF Gene Lists

Set type: genes associated with a disease
Resource: https://amp.pharm.mssm.edu/geneshot/

Genes (101):
ACE ACE2 ADAM17 ADORA1 ADRA2A ADRB1 ADRB2 AGTR2 ALPP ANG ARC AVP BAD BCR BDNF C3 C6 CA1 CA2 CA3 CASP3 CAST CD14 CD34 CD4
CHAT CIC COIL COMT CRH DBH DBP DST EFS EGF EGFR FAAH FES FOS FRY GAN GPI GRK2 GRM5 HBA1 HCK HP HPRT1 IL10 INHA
INS IRS1 KIT KLHL27 KY MAL MBP MCC MPG MTOR NGB NGF NOS2 NOS3 NOX4 NPY NTS NUCLEOLIN PAH PDGFRB PGF PGP PIP PKD2 POLE
POMC PRKAR1A PRKN PRL PSD PTEN PTGS2 PTH PVR REN RHO RHOA SCD SCT SMS SRC TANK TG TGFB1 TLE5 TNF TRH TRPA1 TRPM8 TRPV1
TRPV4
